Organism: Homo sapiens
Source: Enrichr
Each entry lists subunits of a protein complex or assembly.

DYSF, PARVB (Dysferlin-affixin complex (human))
LMO2, BEX2, LDB1, NHLH2 (E-box sequence-binding complex (human))
CCNA2, RBL1, E2F1 (E2F1-p107-cyclinA complex (human))
RBL1, CCNE1, E2F4 (E2F4-p107-cyclinE complex (human))
RBL2, E2F4 (E2F4-p130 complex (human))
HTR1D, S1PR1 (EDG1-HTR1D complex (human))
EED, EZH2 (EED-EZH polycomb complex (human))
YY1, EED, EZH2 (EED-EZH-YY1 polycomb complex (human))
SUZ12, EED, RBBP4, AEBP2, EZH2 (EED-EZH2 complex (human))
GRB2, EGFR, CBL (EGFR-CBL-GRB2 complex (human))
ERBB2, PIK3C2B, PIK3C2A, EGFR (EGFR-containing signaling complex (human))
EGR1, EP300 (EGR-EP300 complex (human))
EIF3A, EIF3I, EIF3G, EIF3B, EIF3C (EIF3 complex (EIF3A, EIF3B, EIF3G, EIF3I, EIF3C) (human))
EIF3A, EIF3J, EIF3I, EIF3G, EIF3B (EIF3 complex (EIF3A, EIF3B, EIF3G, EIF3I, EIF3J) (human))
EIF3I, EIF3G, EIF3B (EIF3 complex (EIF3B, EIF3G, EIF3I) (human))
EIF3J, EIF3I, EIF3B (EIF3 complex (EIF3B, EIF3J, EIF3I) (human))
EIF3A, EIF3I, EIF3G, EIF3B (EIF3 core complex (EIF3A, EIF3B, EIF3G, EIF3I) (human))
SRF, ELK1, ELK3 (ELK1-SRF-ELK3 complex (human))
ELMO1, DOCK1 (ELMO1-DOCK1 complex (human))
ELMO1, CRK, DOCK1 (ELMO1-DOCK1-CRKII complex (human))
ELMO1, RAC1, DOCK1 (ELMO1-DOCK1-RAC1 complex (human))
ELMO1, DOCK2 (ELMO1-DOCK2 complex (human))
EPO, EPOR (EPO-EPOR complex (human))
EPOR (EPOR receptor complex (human))
GRIP1, JUN, ESR1 (ER-alpha-GRIP1-c-Jun complex (human))
JUN, ESR1 (ER-alpha-c-Jun complex (human))
ERAP1, ERAP2 (ERAP1-ERAP2 complex (human))
SHC1, ERBB2, MEMO1 (ERBB2-MEMO-SHC complex (human))
ERCC1, ERCC4, MSH2 (ERCC1-ERCC4-MSH2 complex (human))
JUN, ERG, FOS (ERG-JUN-FOS DNA-protein complex (human))
TSG101, VPS37C, VPS28 (ESCRT-I complex (human))
VPS36, SNF8, VPS25 (ESCRT-II complex (human))
ESPL1, CDK1 (ESPL1-CDC2 complex (human))
MTA1, CDK7, HDAC2, CCNH, ESR1, MNAT1 (ESR1-CDK7-CCNH-MNAT1-MTA1-HDAC2 complex (human))
NCOA3, RELA, BCL3, ESR1 (ESR1-RELA-BCL3-NCOA3 complex (human))
ERG, ETS2 (ETS2-ERG complex (human))
ETS1, ETS2 (ETS2-ETS1 complex (human))
JUN, FOS, ETS2 (ETS2-FOS-JUN complex (human))
SMARCB1, ETS2, SMARCA4 (ETS2-SMARCA4-INI1 complex (human))
PCNA, MLH1, EXO1 (EXO1-MLH1-PCNA complex (human))

Collection: CORUM
